Organism: Homo sapiens
Source: Harmonizome dataset InterPro Predicted Protein Domain Annotations
Set type: protein domain
Association: protein-protein domain associations by sequence similarity to domain signatures
Measurement: association by computational motif search

Genes (15):
- KRTAP20-3 (keratin associated protein 20-3)
- KRTAP19-8 (keratin associated protein 19-8)
- KRTAP8-1 (keratin associated protein 8-1)
- KRTAP19-5 (keratin associated protein 19-5)
- KRTAP20-2 (keratin associated protein 20-2)
- KRTAP19-6 (keratin associated protein 19-6)
- KRTAP20-1 (keratin associated protein 20-1)
- KRTAP19-7 (keratin associated protein 19-7)
- KRTAP19-2 (keratin associated protein 19-2)
- KRTAP6-2 (keratin associated protein 6-2)
- KRTAP22-1 (keratin associated protein 22-1)
- KRTAP19-4 (keratin associated protein 19-4)
- KRTAP19-1 (keratin associated protein 19-1)
- KRTAP21-2 (keratin associated protein 21-2)
- KRTAP19-3 (keratin associated protein 19-3)

Gene list: Keratin-associated protein, type6/8/16/19/20
Link: https://www.ebi.ac.uk/interpro/entry/IPR021743
